Organism: Homo sapiens
Source: miEAA, miRWalk GO mature

microRNAs (4):
hsa-let-7b-5p, hsa-miR-130b-3p, hsa-let-7c-5p, hsa-miR-26b-5p

microRNA set: GO0008508 bile acid:sodium symporter activity
